Organism: Danio rerio
Source: Alliance of Genome Resources disease annotations
Evidence codes: IEA electronic annotation

Associated genes (2):
- adam10a (ADAM metallopeptidase domain 10a): implicated via orthology, IEA based on ADAM10 (Hsa)
- adam10b (ADAM metallopeptidase domain 10b): implicated via orthology, IEA based on ADAM10 (Hsa)

Disease: reticulate acropigmentation of Kitamura
A pigmentation disease characterized by lesions that initially arise as letiginous, hyperpigmented macules in a reticular pattern on the dorsal aspect of the hands and feet. Over time, lesions may spread proximally and may darken; palmoplantar pitting and dermatoglyphic disruption may also be present.
Identifier: DOID:0060258
Synonyms: Acropigmentatio Reticularis; Kitamura Reticulate Acropigmentation; RAK; RAPK; Reticulate Pigmentation of Kitamura; RPK
Parent terms: is a Dowling-Degos disease
